Organism: Homo sapiens
Source: Enrichr library BioPlex 2017
Set type: proteins that physically interact with the named protein or belong to its complex
Resource: http://bioplex.hms.harvard.edu/

Genes (20):
- MIMS2 (mitochondrial inner membrane structural 2)
- NRAS (NRAS proto-oncogene, GTPase)
- RTN4 (reticulon 4)
- TMT1A (thiol methyltransferase 1A)
- SIGMAR1 (sigma receptor chaperone 1)
- GYPB (glycophorin B (MNS blood group))
- TMEM120B (transmembrane protein 120B)
- PLSCR1 (phospholipid scramblase 1)
- TMEM43 (transmembrane protein 43)
- RTN2 (reticulon 2)
- CYB5R3 (cytochrome b5 reductase 3)
- PRXL2A (peroxiredoxin like 2A)
- FAM241A (family with sequence similarity 241 member A)
- DERL2 (derlin 2)
- ARL6IP5 (ARF like GTPase 6 interacting protein 5)
- DYRK2 (dual specificity tyrosine phosphorylation regulated kinase 2)
- SERPINE2 (serpin family E member 2)
- SLC7A3 (solute carrier family 7 member 3)
- TMEM70 (transmembrane protein 70)
- TYMS (thymidylate synthetase)

Set: RTN1
